# positive regulation of canonical Wnt signaling pathway

Organism: Canis lupus familiaris
Source: Gene Ontology annotations
Aspect: biological process
Evidence codes: IBA biological aspect of ancestor; IEA electronic annotation

Any process that increases the rate, frequency, or extent of the Wnt signaling pathway through beta-catenin, the series of molecular signals initiated by binding of a Wnt protein to a frizzled family receptor on the surface of the target cell, followed by propagation of the signal via beta-catenin, and ending with a change in transcription of target genes.

Genes annotated directly: involved in, IBA; IEA (14):
TMEM198B LYPD6 UBR5 CAPRIN2 GID8 LGR4 FRAT1 ADGRA2 TMEM198 USP8 PLEKHA4 GPC5 TNKS2 GPC3

Genes annotated directly: involved in, IEA (37):
- SFRP2 (secreted frizzled related protein 2)
- CCAR2 (cell cycle and apoptosis regulator 2)
- XIAP (X-linked inhibitor of apoptosis)
- WNK1 (WNK lysine deficient protein kinase 1)
- COL1A1 (collagen type I alpha 1 chain)
- LGR5 (leucine rich repeat containing G protein-coupled receptor 5)
- VCP (valosin containing protein)
- DACT1 (dishevelled binding antagonist of beta catenin 1)
- HHEX (hematopoietically expressed homeobox)
- EGF (epidermal growth factor)
- EGFR (epidermal growth factor receptor)
- SFRP1 (secreted frizzled related protein 1)
- ILK (integrin linked kinase)
- TBL1XR1 (TBL1X/Y related 1)
- UBE2B (ubiquitin conjugating enzyme E2 B)
- PIN1 (peptidylprolyl cis/trans isomerase, NIMA-interacting 1)
- ADNP (activity dependent neuroprotector homeobox)
- DAPK3 (death associated protein kinase 3)
- BAMBI (BMP and activin membrane bound inhibitor)
- DAAM2 (dishevelled associated activator of morphogenesis 2)
- RUVBL1 (RuvB like AAA ATPase 1)
- DKK2 (dickkopf WNT signaling pathway inhibitor 2)
- SCEL (sciellin)
- ATP6AP2 (ATPase H+ transporting accessory protein 2)
- WDR20 (WD repeat domain 20)
- FZD9 (frizzled class receptor 9)
- USP34 (ubiquitin specific peptidase 34)
- SOX4 (SRY-box transcription factor 4)
- RSPO1 (R-spondin 1)
- WNT3A (Wnt family member 3A)
- PTK7 (protein tyrosine kinase 7 (inactive))
- FAM53B (family with sequence similarity 53 member B)
- LRRK2 (leucine rich repeat kinase 2)
- TGFB1 (transforming growth factor beta 1)
- RECK (reversion inducing cysteine rich protein with kazal motifs)
- USP47 (ubiquitin specific peptidase 47)
- JRK (Jrk helix-turn-helix protein)

Genes annotated directly: involved in, IBA (8):
PPM1N ZBED3 CSNK1G2 NRARP RSPO4 RSPO3 RSPO2 TNKS

Identifier: GO:0090263
Synonyms: positive regulation of canonical Wnt receptor signaling pathway; positive regulation of canonical Wnt receptor signalling pathway; positive regulation of canonical Wnt-activated signaling pathway; positive regulation of Wnt receptor signaling pathway through beta-catenin
Parent terms: is a positive regulation of Wnt signaling pathway; is a regulation of canonical Wnt signaling pathway
Regulates: positively regulates canonical Wnt signaling pathway
